Disease: Recurrent Acute Leukemia
Species: Homo sapiens
Database: DisGeNET, all sources
UMLS: C4725025
Class: Neoplastic Process

Score below 0.1, mostly text-mined (6):
- ABCC1 (ATP binding cassette subfamily C member 1 (ABCC1 blood group))
- ABCB1 (ATP binding cassette subfamily B member 1)
- ABCC3 (ATP binding cassette subfamily C member 3)
- TBC1D9 (TBC1 domain family member 9)
- MARCKSL1 (MARCKS like 1)
- WLS (Wnt ligand secretion mediator)
